GO term: peptide secretion, neurotransmission
Species: Caenorhabditis elegans
Database: Gene Ontology annotations
Description: The controlled release of a peptide from a cell in which the peptide acts as a neurotransmitter.
Identifier: GO:0061544
Parent terms: is a peptide secretion; is a neurotransmitter secretion
Aspect: biological process
Evidence codes: IMP mutant phenotype

Genes annotated directly (1):
- ric-7 (CRAL-TRIO domain-containing protein;DUF1336 domain-containing protein;uncharacterized protein): involved in, IMP PMID:22275875
